Organism: Homo sapiens
Source: Harmonizome dataset HMDB Metabolites of Enzymes
Set type: metabolite
Association: protein-metabolite associations by manual literature curation
Measurement: association by literature curation

Genes (18):
- GUSB (glucuronidase beta)
- UGT1A1 (UDP glucuronosyltransferase family 1 member A1)
- UGT1A10 (UDP glucuronosyltransferase family 1 member A10)
- UGT1A3 (UDP glucuronosyltransferase family 1 member A3)
- UGT1A4 (UDP glucuronosyltransferase family 1 member A4)
- UGT1A5 (UDP glucuronosyltransferase family 1 member A5)
- UGT1A6 (UDP glucuronosyltransferase family 1 member A6)
- UGT1A7 (UDP glucuronosyltransferase family 1 member A7)
- UGT1A8 (UDP glucuronosyltransferase family 1 member A8)
- UGT1A9 (UDP glucuronosyltransferase family 1 member A9)
- UGT2A1 (UDP glucuronosyltransferase family 2 member A1 complex locus)
- UGT2A3 (UDP glucuronosyltransferase family 2 member A3)
- UGT2B11 (UDP glucuronosyltransferase family 2 member B11)
- UGT2B15 (UDP glucuronosyltransferase family 2 member B15)
- UGT2B17 (UDP glucuronosyltransferase family 2 member B17)
- UGT2B28 (UDP glucuronosyltransferase family 2 member B28)
- UGT2B4 (UDP glucuronosyltransferase family 2 member B4)
- UGT2B7 (UDP glucuronosyltransferase family 2 member B7)

Gene set: Estriol-3-glucuronide
Link: http://www.hmdb.ca/metabolites/HMDB10335
